# GLIQUIDONE

Organism: Homo sapiens
Source: Harmonizome dataset DGIdb Drug Targets 2026
Set type: drug
Association: protein-drug associations by data aggregation and curation
Measurement: association by data aggregation

Genes (7):
KCNJ10 ABCC8 KCNJ11 CYP2C9 KDM4E HSD17B10 CYP3A4

Link: https://dgidb.org/results?searchType=drug&searchTerms=GLIQUIDONE
